Organism: Homo sapiens
Source: ChEA3 tissue library, adipose
Content: genes co-expressed with the factor in samples of this tissue

Co-expressed genes (300):
ZNF75D, ZNF776, GCFC2, CLASP2, THUMPD1, CYP2R1, KATNBL1, FOXN2, ZNF441, ZNF195, PIKFYVE, ZNF136, ZNF680, TCEANC, KANSL1L, UBR3, ZDHHC21, HEATR5B, CCDC50, N4BP2L2, CEP162, ATF7IP2, ATE1, SGK3, MBTD1,
ARPP19, SENP6, MKLN1, TBL1XR1, DICER1, RP11-632K20.7, ANGEL2, ZNF235, PKN2, ATF2, ZNF440, ASPA, ZMYM6, RMND5A, PEX1, PTPN4, ZBTB44, ZNF224, CASD1, RAB33B, ZNF160, YAF2, BRWD1, ZNF189, SCAI,
DMXL1, BTBD8, ABCA5, TADA2A, TRMT10B, ZFP14, ZNF280D, RBMS3, KRIT1, FPGT-TNNI3K, AGTPBP1, FMO5, GTPBP10, PUS10, ZNF736, ARHGAP12, SPATA7, ELK4, USP45, ZNF780A, ZNF181, ZNF292, GPR155, NBN, ZC3H11A,
DDX59, ZNF451, ATG2B, TYW5, ZNF621, PCBD2, RNF170, TUBGCP5, SAMD8, ZNF626, TAPT1, APOL6, ATG14, ATL3, ZNF780B, SEPSECS, RELCH, USP13, CAPS2, OGA, AVL9, ZNF84, PGGT1B, XPO4, MFSD8,
ZNF431, TARBP1, ZNF264, TMED8, DCP2, EIF4EBP2, PDE8A, TOGARAM1, ZNF24, INTS2, TTC21B, PTGR3, MAP3K2, B4GALNT2, ZNF429, SCAF11, RP11-33B1.1, ZNF107, YIPF6, FBXO3, STAU2, FHIP2A, KLHL24, ZNF33A, ABCA10,
DCUN1D4, ZNF708, MDM4, YTHDC2, ALPK1, POLK, MIS18BP1, BAG5, CCT6A3P, POLI, CCNT2, CTPS2, VEZT, CEPT1, TENT2, ERCC5, SENP7, SLC25A30, ZHX1, FBXO25, CCDC66, CEP57, DOCK11, ARID4B, RBM26,
MSS51, FBXW7, OXR1, RRN3P1, CXorf38, BNIP2, ALG10B, QTMAN, SPG11, FRYL, SECISBP2, THAP6, CEP120, SLC35A3, BLTP1, CNTNAP3B, FZD4, ZNF418, TARS3, ITCH, MCM9, AC073850.6, DPP8, PDE3B, PHKB,
NR3C1, NSD3, PREX2, DDHD1, TMEM106B, XRN1, ZNF841, AKAP11, FOXJ3, BBIP1, ZMYM5, SETD7, MON2, GPATCH1, PCMTD1, ICE2, ANO6, COA1, NR2C1, TASOR, INO80D, LRRC34, TUBE1, CASP10, APPBP2,
PPP1R9A, DRC9, LNPEP, TMEM168, RB1CC1, DGKE, CEP126, SLK, ZBTB10, ZNF514, SREK1IP1, METTL14, UBE4A, PTAR1, HCFC2, TRAF6, CRYZL1, ALG13, ZNF808, BRAF, FBXO28, ZNF540, ZNF558, ZNF564, ZBTB37,
USPL1, FGD4, ZNF117, USP31, SMAD2, ACBD5, TAF9B, PIK3CB, SMAD4, PDS5A, ZNF354C, ZSCAN30, AHCTF1, VPS13C, TMC7, CBR4, DDX6, TRDMT1, ZNF615, ARHGAP29, DNAJC24, PIK3C2A, ARB2A, ZNF542P, ZNF639,
RNF180, ZNF12, RIF1, ATOSA, PIK3CA, REV1, EEF1AKMT2, ATF7IP, ZNF347, AGBL3, NUP42, ZNF587B, FBXO38, APLF, MRRF, CUL5, VPS13A, CRBN, ATP6V1C1, ZBTB24, FANCL, CCDC91, LYRM7, STAM2, SESTD1,
RABGAP1L, DENND1B, CACUL1, MSH3, F8, ZNF350, DZIP3, ZNF529, ELAPOR2, GCSAML, SLFN12, MTMR10, CREBRF, RPL23AP82, RP11-460N11.2, FAM204A, ITSN2, ZKSCAN8, ZNF493, USP25, PCF11, ITGA1, CLOCK, UBA2, MAPK8

Transcription factor: ZNF799 (zinc finger protein 799)
